Phenotype: absent megakaryocytes
Species: Mus musculus
Database: Mouse Genome Informatics, Mammalian Phenotype annotations of single-gene genotypes
Description: absence of the giant 50 to 100 micron diameter cells with greatly lobulated nuclei found in the bone marrow; mature blood platelets are released from their cytoplasm
Identifier: MP:0008253
Synonyms: absent megacaryocytes; absent megalocaryocytes; absent megalokaryocytes
Parent terms: is a decreased megakaryocyte cell number

Genes whose perturbation gives this phenotype (5):
- Med1 (mediator complex subunit 1): Med1<tm1Jkr>/Med1<tm1Jkr> PMID:11724781; Med1<tm1.1Mpk>/Med1<tm1.1Mpk> PMID:14500757
- Ikbkg (inhibitor of kappaB kinase gamma): Ikbkg<tm1Mka>/Ikbkg<+> PMID:10911991
- Meis1 (Meis homeobox 1): Meis1<tm1Ngc>/Meis1<tm1Ngc> PMID:14713950; Meis1<tm2.1Mtor>/Meis1<tm2.1Mtor> PMID:25363539
- Mpl (Mpl proto-oncogene, thrombopoietin receptor): Mpl<tm1Mwm>/Mpl<tm1Mwm> PMID:8073287; Mpl<tm1Wsa>/Mpl<tm1Wsa> PMID:8630375
- Cbfb (core binding factor beta): Cbfb<tm4Ppl>/Cbfb<+> PMID:20478528
